Organism: Candida albicans SC5314
Source: Gene Ontology annotations
Aspect: biological process
Evidence codes: IBA biological aspect of ancestor

Genes annotated directly (1):
- TPI1 (triose-phosphate isomerase): involved in, IBA

GO term: glyceraldehyde-3-phosphate biosynthetic process
The chemical reactions and pathways resulting in the formation of glyceraldehyde-3-phosphate, an important intermediate in glycolysis.
Identifier: GO:0046166
Synonyms: glyceraldehyde 3-phosphate biosynthesis; glyceraldehyde 3-phosphate biosynthetic process; glyceraldehyde-3-phosphate anabolism; glyceraldehyde-3-phosphate biosynthesis; glyceraldehyde-3-phosphate formation; glyceraldehyde-3-phosphate synthesis
Parent terms: is a glyceraldehyde-3-phosphate metabolic process; is a aldehyde biosynthetic process; is a organophosphate biosynthetic process; is a carbohydrate derivative biosynthetic process
